ZNF423 (zinc finger protein 423)
Homo sapiens, ChEA3 tissue library, all tissues

Content: genes co-expressed with the factor in samples of this tissue

Co-expressed genes (300):
VANGL2, RCOR2, LRRN1, SALL2, MARCKSL1, DPYSL3, IL17RD, NKAIN1, AUTS2, PTPRS, SEMA6A, TMEFF1, CACNG7, CNTFR, FGFR1, MYH10, DPYSL5, ADGRL2, CASK, KIF1B, SBK1, IGFBPL1, CACHD1, IGLON5, TENM3,
TUBB2B, ADGRL1, FZD3, NLGN2, DCHS1, DPYSL4, TSPAN11, GLI2, SDK2, CNTNAP2, CDH2, MAP2, ST8SIA2, TEAD2, LIN28A, SEPTIN3, RGMA, GRIK5, NREP, ZIC2, ZIC5, ZIC1, TCF7L1, COL26A1, CECR2,
MEX3A, TUBA1A, ZFTA, ZNF462, SOX2, SALL1, DBN1, FBN3, GPC4, CBX1, SMO, CRMP1, CSRP2, RND2, NEO1, SPSB4, SLIT1, IGFBP2, BCL9, KLHL23, ADGRL3, FZD7, ADAMTS7, VRTN, LLGL1,
GREB1L, HNRNPA1, PCDHGB6, TRIM71, PLPPR3, MSANTD3-TMEFF1, DDAH2, ZIC3, DCLK1, SSBP3, MAGED4B, MAP6, ZMYM3, WSCD1, MDK, NLGN4X, WASF3, HIP1, ZNF618, IGDCC3, EFS, ADD2, IGF2BP1, CHD7, SEPHS1,
MACROH2A2, TSPAN18, B4GALNT4, C14orf132, HNRNPA0, NCAM1, ZNF521, NYNRIN, RCN2, DRAXIN, KCNQ2, GABRB3, FNBP1L, PHC1, TUBB, ANO8, C1orf226, SMARCA4, OLFM2, MEST, PTPRG, H3-3A, NSG2, STOX2, MN1,
HMGB3, FIGNL2, NES, BASP1, CBX5, KIF26A, GPC2, GLI3, KIF21A, TUB, C2CD4C, PHF21B, COL4A6, ARL10, ANOS1, PSIP1, ZDHHC22, CTNND2, POU3F3, NIPSNAP1, EXTL3, PTPRD, GAP43, ITSN1, FAM171A2,
SLC7A3, RBFOX2, AGAP1, ZSCAN10, MEGF10, USP22, NR2F1, KIF5C, PBX1, PGAP1, TRIM24, SOX12, HDAC2, CADM4, TET1, CD24, ATCAY, CDON, RUFY3, XKR7, ANKRD13B, CBX2, HES3, KIAA1549, BEX3,
TMSB15A, QKI, SRRM3, ELAVL3, ENAH, MID1, PODXL, PLA2G3, BOC, AGPAT4, SRGAP3, CELF3, ZNF532, TUBB2A, MAGEF1, SYT11, CLDN6, LRIG1, PATZ1, LRRC4B, POU3F2, FGD1, AFDN, CELSR3, PRR36,
TUBB3, CRB2, IGF2BP3, PCGF2, NINL, TBC1D16, ZFHX4, CACNA2D1, TLE4, BRSK2, EBF3, MAP1B, KIF1A, KLC1, MPDZ, MYEF2, HNRNPDL, CSRNP3, LIN28B, MEIS3, MAPT, FAM131B, PNMA8A, CRACD, TRIM67,
FGFBP3, SOX21, KHDRBS1, POU5F1, INPP5F, ARID3B, RP11-382A20.3, YWHAE, ARVCF, SKIDA1, RP3-403A15.5, MVB12B, FAM171A1, EFNB2, ARNT2, PDZD4, NOTCH3, CCDC184, MFAP2, IPO9, DENND2A, TRIB2, DCLK2, NDN, ROBO1,
UCHL1, NELL2, APC2, FADS2, DNAJB5, CDH4, MAGI1, PRRC2B, GALNT17, NGRN, GTF2IP1, TENM4, PLEKHA8, HMGA2, CORO2B, MEGF8, KIF3C, MYL6B, DNMT3B, HNRNPH3, DDR1, TLCD3B, ZNF219, PCDH19, TCAF1,
WNK2, ACVR2B, FAT4, SMARCC1, FEZ1, NASP, UBTD2, CNN3, EPHA4, CENPV, HMGCS1, CTBP2, SEMA6C, AE000660.4, NYAP1, CELF5, ARMCX2, NXN, PLEKHG1, GDI1, PPM1L, XPR1, PTN, USP44, PRTG
